GOBP_REGULATION_OF_PLATELET_DERIVED_GROWTH_FACTOR_RECEPTOR_SIGNALING_PATHWAY
Homo sapiens, MSigDB 2026.2.Hs, GO biological process

regulation of platelet-derived growth factor receptor signaling pathway

Exact source: GO:0010640

Members (24):
ADIPOQ, APOD, APOE, CBL, CBLB, F3, F7, HGS, HIP1, HIP1R, IFT20, IL1B, IL1R1, LRP1, MIR296, MYOCD, NDRG4, NHERF1, PHF14, PTGIR, PTPN12, PTPN2, PTPRJ, SNCA
